Organism: Sus scrofa
Source: Gene Ontology annotations
Aspect: biological process
Evidence codes: IEA electronic annotation

Genes annotated directly (3):
- FTO (FTO alpha-ketoglutarate dependent dioxygenase): involved in, IEA
- MTG2 (mitochondrial ribosome associated GTPase 2): involved in, IEA
- MTG1 (mitochondrial ribosome associated GTPase 1): involved in, IEA

Further genes annotated to more specific terms (2):
PHOX2B, TSHZ3

GO term: regulation of respiratory system process
Any process that modulates the frequency, rate or extent of a respiratory system process, an organ system process carried out by any of the organs or tissues of the respiratory system.
Identifier: GO:0044065
Parent terms: is a regulation of respiratory gaseous exchange; is a regulation of system process
Regulates: regulates respiratory system process
Child terms with annotated genes: regulation of respiratory gaseous exchange by nervous system process (2)
